Organism: Mus musculus
Source: Mouse Genome Informatics, Mammalian Phenotype annotations of single-gene genotypes

Genes whose perturbation gives this phenotype (172):
- Plvap: Plvap<tm1.2Rvst>/Plvap<tm1.2Rvst> PMID:23237953
- Rnf180: Rnf180<em1(IMPC)J>/Rnf180<em1(IMPC)J>
- Kctd9 (potassium channel tetramerisation domain containing 9): Kctd9<em1(IMPC)J>/Kctd9<em1(IMPC)J>
- Ubp1: Ubp1<tm1b(KOMP)Mbp>/Ubp1<+>
- Nedd1: Nedd1<em1(IMPC)H>/Nedd1<+>
- Rogdi: Rogdi<tm1.2Ics>/Rogdi<tm1.2Ics> PMID:38172607
- Zzef1: Zzef1<tm2.1(KOMP)Vlcg>/Zzef1<tm2.1(KOMP)Vlcg>
- Ccdc78: Ccdc78<em1(IMPC)J>/Ccdc78<em1(IMPC)J>
- Abcc5: Abcc5<em1(IMPC)H>/Abcc5<em1(IMPC)H>
- Lrrc8c: Lrrc8c<em1(IMPC)Mbp>/Lrrc8c<em1(IMPC)Mbp>
- Zscan10: Zscan10<Gt(285B6)1.1Cmhd>/Zscan10<Gt(285B6)1.1Cmhd> PMID:25111779
- Rint1: Rint1<tm1b(KOMP)Wtsi>/Rint1<+>
- Lmnb1: Lmnb1<tm1a(EUCOMM)Wtsi>/Lmnb1<+>
- Oaz2: Oaz2<em1(IMPC)J>/Oaz2<em1(IMPC)J>
- Med11: Med11<tm1.1(KOMP)Vlcg>/Med11<+>
- Pygm: Pygm<em1(IMPC)J>/Pygm<em1(IMPC)J>
- Fbxo10: Fbxo10<tm1b(KOMP)Wtsi>/Fbxo10<tm1b(KOMP)Wtsi>
- 4931429L15Rik: 4931429L15Rik<tm1a(EUCOMM)Wtsi>/4931429L15Rik<tm1a(EUCOMM)Wtsi>
- Cldn4: Cldn4<tm1.1Yham>/Cldn4<tm1.1Yham> PMID:23284964
- Papola: Papola<em1(IMPC)J>/Papola<+>
- Cnih2: Cnih2<tm1b(KOMP)Wtsi>/Cnih2<tm1b(KOMP)Wtsi>
- Bhlhe40: Bhlhe40<tm1b(KOMP)Wtsi>/Bhlhe40<tm1b(KOMP)Wtsi>
- Tnfrsf1a: Tnfrsf1a<tm2b(EUCOMM)Wtsi>/Tnfrsf1a<tm2b(EUCOMM)Wtsi>
- Tspan7: Tspan7<em1(IMPC)J>/Y
- Man2a1: Man2a1<em1(IMPC)Hmgu>/Man2a1<em1(IMPC)Hmgu>
- Mmaa: Mmaa<em1(IMPC)J>/Mmaa<em1(IMPC)J>
- Abcb4 (ATP-binding cassette, sub-family B member 4): Abcb4<tm1Bor>/Abcb4<tm1Bor> PMID:23545228
- Tgif2 (TGFB-induced factor homeobox 2): Tgif2<tm1b(EUCOMM)Wtsi>/Tgif2<+>
- Tmem100: Tmem100<tm1e.1(KOMP)Wtsi>/Tmem100<+>
- Rbmx: Rbmx<tm2b(KOMP)Wtsi>/Y
- hydro: hydro/? PMID:24227694
- Tmem263: Tmem263<em1Gww>/Tmem263<em1Gww> PMID:38241182
- Shank3: Shank3<em1(IMPC)H>/Shank3<em1(IMPC)H>
- Cpap: Cpap<tm1a(EUCOMM)Wtsi>/Cpap<tm1a(EUCOMM)Wtsi>
- Dmp1: Dmp1<tm1Mis>/Dmp1<tm1Mis> PMID:17033621
- Gy: Gy/Y PMID:15029877
- Tex2 (testis expressed gene 2): Tex2<tm1.1(KOMP)Vlcg>/Tex2<+>
- Sun5: Sun5<em1(IMPC)Mbp>/Sun5<em1(IMPC)Mbp>
- Rreb1: Rreb1<tm1b(EUCOMM)Wtsi>/Rreb1<+>
- Peak1: Peak1<em1(IMPC)J>/Peak1<em1(IMPC)J>
- Sec31b: Sec31b<em1(IMPC)J>/Sec31b<em1(IMPC)J>
- Cenpo: Cenpo<tm1b(KOMP)Mbp>/Cenpo<+>
- Ensa: Ensa<em1(IMPC)J>/Ensa<em1(IMPC)J>
- Dpp8 (dipeptidylpeptidase 8): Dpp8<em1(IMPC)J>/Dpp8<em1(IMPC)J>
- Specc1l: Specc1l<em1(IMPC)J>/Specc1l<em1(IMPC)J>
- Zfyve26: Zfyve26<em1(IMPC)J>/Zfyve26<em1(IMPC)J>
- Sidt2: Sidt2<em1(IMPC)Wtsi>/Sidt2<em1(IMPC)Wtsi>
- Hspb1: Hspb1<tm1.1(KOMP)Vlcg>/Hspb1<tm1.1(KOMP)Vlcg>
- Art1: Art1<tm1b(EUCOMM)Wtsi>/Art1<tm1b(EUCOMM)Wtsi>
- Jakmip2: Jakmip2<em1(IMPC)J>/Jakmip2<em1(IMPC)J>
- SAP004: SAP004/SAP004 PMID:22527485
- Rgp1: Rgp1<tm1.1(KOMP)Vlcg>/Rgp1<+>
- Deup1: Deup1<tm1.1(KOMP)Vlcg>/Deup1<tm1.1(KOMP)Vlcg>
- Frmd4a: Frmd4a<em1(IMPC)J>/Frmd4a<+>
- Acbd5: Acbd5<tm1b(EUCOMM)Wtsi>/Acbd5<tm1b(EUCOMM)Wtsi>
- S100a16: S100a16<em1(IMPC)J>/S100a16<+>
- Gulo: Gulo<sfx>/Gulo<sfx> PMID:11062347
- Wbp1l: Wbp1l<tm2b(EUCOMM)Hmgu>/Wbp1l<tm2b(EUCOMM)Hmgu>
- Necap2: Necap2<em1(IMPC)J>/Necap2<em1(IMPC)J>
- Pitpnm1 (phosphatidylinositol transfer protein, membrane-associated 1): Pitpnm1<tm1a(EUCOMM)Wtsi>/Pitpnm1<tm1a(EUCOMM)Wtsi> PMID:23820044; Pitpnm1<tm1a(EUCOMM)Wtsi>/Pitpnm1<tm1a(EUCOMM)Wtsi>
- Zfand3: Zfand3<em1(IMPC)J>/Zfand3<em1(IMPC)J>
- Abhd8: Abhd8<tm1b(EUCOMM)Wtsi>/Abhd8<tm1b(EUCOMM)Wtsi>
- Rpia: Rpia<tm1a(KOMP)Wtsi>/Rpia<+>
- Stxbp4: Stxbp4<tm1a(EUCOMM)Wtsi>/Stxbp4<tm1a(EUCOMM)Wtsi>
- Casr: Casr<Nuf>/Casr<Nuf> PMID:15347804; Casr<Nuf>/Casr<+> PMID:15347804
- Col16a1: Col16a1<em1(IMPC)J>/Col16a1<em1(IMPC)J>
- Alb: Alb<Mhdabcl001>/Alb<Mhdabcl001> PMID:22527485; Alb<Mhdabcl002>/Alb<+> PMID:22527485
- Etv6: Etv6<em1(IMPC)Rbrc>/Etv6<+>
- Gpr63: Gpr63<tm1.1(KOMP)Vlcg>/Gpr63<tm1.1(KOMP)Vlcg>
- Mrps25: Mrps25<tm1.1(KOMP)Vlcg>/Mrps25<+>
- Arhgap22: Arhgap22<tm1a(KOMP)Wtsi>/Arhgap22<tm1a(KOMP)Wtsi>
- Prpf6: Prpf6<tm1.1(KOMP)Vlcg>/Prpf6<+>
- Vkorc1l1: Vkorc1l1<em1(IMPC)J>/Vkorc1l1<em1(IMPC)J>
- Fbxo11: Fbxo11<tm2b(EUCOMM)Wtsi>/Fbxo11<+>
- Klf12: Klf12<tm1b(EUCOMM)Wtsi>/Klf12<+>
- Bcl7c (B cell CLL/lymphoma 7C): Bcl7c<em1(IMPC)J>/Bcl7c<em1(IMPC)J>
- Il2ra: Il2ra<tm1b(EUCOMM)Wtsi>/Il2ra<tm1b(EUCOMM)Wtsi>
- Tfap2b: Tfap2b<tm1Rbu>/Tfap2b<tm1Rbu> PMID:12695560
- Cyp27b1: Cyp27b1<tm1Dgo>/Cyp27b1<tm1Dgo> PMID:11416220; Cyp27b1<tm1Star>/Cyp27b1<tm1Star> PMID:11416036; Cyp27b1<tm1b(EUCOMM)Hmgu>/Cyp27b1<tm1b(EUCOMM)Hmgu>
- Trpv5: Trpv5<Hcalc1>/Trpv5<Hcalc1> PMID:23383183
- Tctn3: Tctn3<em1(IMPC)J>/Tctn3<+>
- Phex: Phex<Hyp-2J>/Y PMID:15029877; Phex<Hyp-Duk>/Y PMID:15029877; Phex<Hyp>/Y PMID:15029877; 4 more
- Kin (Kin17 DNA and RNA binding protein): Kin<em1(IMPC)J>/Kin<+>
- Scoc: Scoc<em1(IMPC)J>/Scoc<+>
- Lin52: Lin52<em1(IMPC)J>/Lin52<+>
- Tmem254: Tmem254<tm2a(KOMP)Wtsi>/Tmem254<tm2a(KOMP)Wtsi>
- Tex261: Tex261<tm1b(EUCOMM)Wtsi>/Tex261<tm1b(EUCOMM)Wtsi>
- Ctso: Ctso<tm2b(KOMP)Wtsi>/Ctso<tm2b(KOMP)Wtsi>
- Cracdl (capping protein inhibiting regulator of actin like): Cracdl<tm1b(KOMP)Wtsi>/Cracdl<tm1b(KOMP)Wtsi>
- Peds1: Peds1<tm1a(KOMP)Wtsi>/Peds1<tm1a(KOMP)Wtsi>
- Chd7: Chd7<Whi>/Chd7<+> PMID:36232804
- Akap9 (A kinase anchor protein 9): Akap9<tm1a(KOMP)Wtsi>/Akap9<+>
- Tldc2: Tldc2<em1(IMPC)J>/Tldc2<em1(IMPC)J>
- Rpap3: Rpap3<em1(IMPC)Mbp>/Rpap3<+>
- Mynn: Mynn<em1(IMPC)J>/Mynn<em1(IMPC)J>
- Adipor1: Adipor1<tm1b(EUCOMM)Hmgu>/Adipor1<tm1b(EUCOMM)Hmgu>
- Hlcs: Hlcs<em1(IMPC)J>/Hlcs<+>
- Krt7: Krt7<tm1b(KOMP)Wtsi>/Krt7<tm1b(KOMP)Wtsi>
- Fam20c: Fam20c<tm1Lex>/Fam20c<tm1Lex> PMID:22732358
- m2Jrt: m2Jrt/m2Jrt<+> PMID:19505327
- Cdh18: Cdh18<em1(IMPC)J>/Cdh18<em1(IMPC)J>
- Cd200: Cd200<tm1a(KOMP)Wtsi>/Cd200<tm1a(KOMP)Wtsi>
- Mmp15: Mmp15<tm1b(KOMP)Wtsi>/Mmp15<tm1b(KOMP)Wtsi>
- Arl5c: Arl5c<tm1.1(KOMP)Vlcg>/Arl5c<tm1.1(KOMP)Vlcg>
- Wdr38: Wdr38<em1(IMPC)J>/Wdr38<em1(IMPC)J>
- Slc38a10: Slc38a10<tm1a(EUCOMM)Wtsi>/Slc38a10<tm1a(EUCOMM)Wtsi>; Slc38a10<tm2a(EUCOMM)Wtsi>/Slc38a10<tm2a(EUCOMM)Wtsi>
- Eid2b: Eid2b<em1(IMPC)J>/Eid2b<+>
- Cpeb4: Cpeb4<tm1b(EUCOMM)Wtsi>/Cpeb4<+>
- Sik3: Sik3<tm1a(EUCOMM)Hmgu>/Sik3<tm1a(EUCOMM)Hmgu>
- Neil2: Neil2<em1(IMPC)J>/Neil2<em1(IMPC)J>
- Pld4: Pld4<em1(IMPC)Mbp>/Pld4<em1(IMPC)Mbp>
- Sag: Sag<tm1a(EUCOMM)Wtsi>/Sag<tm1a(EUCOMM)Wtsi>
- Tnfsf11: Tnfsf11<tm1Ywc>/Tnfsf11<tm1Ywc> PMID:22836362
- Neurod2: Neurod2<em1(IMPC)Hmgu>/Neurod2<em1(IMPC)Hmgu>
- C2cd2: C2cd2<em1(IMPC)J>/C2cd2<em1(IMPC)J>
- Gnas: Gnas<Oedsml>/Gnas<+> PMID:15273687; Gnas<tm1Lsw>/Gnas<+> PMID:9671744
- Tcirg1: Tcirg1<tm1Ypl>/Tcirg1<tm1Ypl> PMID:25811986
- Tubal3: Tubal3<em1(IMPC)J>/Tubal3<em1(IMPC)J>
- Rin3: Rin3<tm1.1(KOMP)Vlcg>/Rin3<tm1.1(KOMP)Vlcg>
- Ppp3ca: Ppp3ca<tm1Jse>/Ppp3ca<tm1Jse> PMID:16735444
- Eif4e3: Eif4e3<tm1a(KOMP)Wtsi>/Eif4e3<tm1a(KOMP)Wtsi>
- Tial1: Tial1<tm1b(EUCOMM)Wtsi>/Tial1<+>
- Ndrg3: Ndrg3<em1(IMPC)Mbp>/Ndrg3<+>
- Reps2 (RALBP1 associated Eps domain containing protein 2): Reps2<em1(IMPC)J>/Reps2<em1(IMPC)J>
- Rab19 (RAB19, member RAS oncogene family): Rab19<tm1b(EUCOMM)Hmgu>/Rab19<tm1b(EUCOMM)Hmgu>
- Baiap2: Baiap2<tm1b(KOMP)Wtsi>/Baiap2<+>
- Rwdd2a: Rwdd2a<em1(IMPC)J>/Rwdd2a<em1(IMPC)J>
- Dbn1: Dbn1<tm1a(KOMP)Wtsi>/Dbn1<tm1a(KOMP)Wtsi>
- Eps8l2: Eps8l2<tm1b(EUCOMM)Wtsi>/Eps8l2<tm1b(EUCOMM)Wtsi>
- Gcm2: Gcm2<tm1Kry>/Gcm2<tm1Kry> PMID:10910362; Gcm2<tm1.2Malx>/Gcm2<tm1.2Malx> PMID:24736975
- Tmco6: Tmco6<tm1.1(KOMP)Vlcg>/Tmco6<tm1.1(KOMP)Vlcg>
- Cyb561: Cyb561<tm1a(EUCOMM)Wtsi>/Cyb561<tm1a(EUCOMM)Wtsi>
- Ermp1: Ermp1<tm1.1(KOMP)Vlcg>/Ermp1<tm1.1(KOMP)Vlcg>
- Prom2: Prom2<tm1.1(KOMP)Vlcg>/Prom2<+>
- Scgb1a1: Scgb1a1<tm1Abm>/Scgb1a1<tm1Abm> PMID:9162006
- Itgb3: Itgb3<tm1Hyn>/Itgb3<tm1Hyn> PMID:10683372
- Clk1: Clk1<tm1a(EUCOMM)Wtsi>/Clk1<tm1a(EUCOMM)Wtsi>
- Fryl: Fryl<tm1b(KOMP)Wtsi>/Fryl<+>
- Pdgfrl: Pdgfrl<em1(IMPC)J>/Pdgfrl<em1(IMPC)J>
- Rgl3: Rgl3<em1(IMPC)H>/Rgl3<em1(IMPC)H>
- Dnajc2: Dnajc2<em1(IMPC)J>/Dnajc2<+>
- Adgrl3: Adgrl3<Gt(S17-5H1)Sor>/Adgrl3<Gt(S17-5H1)Sor> PMID:27247960
- U2af2: U2af2<em1(IMPC)J>/U2af2<+>
- Fam222a: Fam222a<em1(IMPC)J>/Fam222a<em1(IMPC)J>
- Pth: Pth<tm1a(EUCOMM)Wtsi>/Pth<tm1a(EUCOMM)Wtsi>
- Cdh23: Cdh23<tm2b(EUCOMM)Wtsi>/Cdh23<tm2b(EUCOMM)Wtsi>
- Ctsa: Ctsa<tm2b(EUCOMM)Hmgu>/Ctsa<tm2b(EUCOMM)Hmgu>
- Agpat1 (1-acylglycerol-3-phosphate O-acyltransferase 1): Agpat1<tm1.1(KOMP)Vlcg>/Agpat1<+>
- Dpf3: Dpf3<em1(IMPC)J>/Dpf3<em1(IMPC)J>
- Gpcpd1: Gpcpd1<em1(IMPC)Tcp>/Gpcpd1<+>
- Slc34a2: Slc34a2<tm1Sega>/Slc34a2<+> PMID:21816756
- Pcsk5 (proprotein convertase subtilisin/kexin type 5): Pcsk5<tm1b(KOMP)Mbp>/Pcsk5<+>
- Pkp4: Pkp4<tm1b(EUCOMM)Wtsi>/Pkp4<tm1b(EUCOMM)Wtsi>
- Col17a1: Col17a1<em1(IMPC)Mbp>/Col17a1<em1(IMPC)Mbp>
- Mgat2: Mgat2<tm1.1Jxm>/Mgat2<tm1.1Jxm> PMID:11805078
- Wwox: Wwox<tm1Ria>/Wwox<tm1Ria> PMID:18487609; Wwox<tm1.1Mald>/Wwox<tm1.1Mald> PMID:19936220
- Chaf1b: Chaf1b<tm1b(EUCOMM)Hmgu>/Chaf1b<+>
- Snx10: Snx10<tm1a(EUCOMM)Raba>/Snx10<tm1a(EUCOMM)Raba> PMID:25811986
- Six1: Six1<em1(IMPC)Mbp>/Six1<+>
- Pold4: Pold4<em1(IMPC)J>/Pold4<em1(IMPC)J>
- Acy3: Acy3<em1(IMPC)J>/Acy3<em1(IMPC)J>
- Gopc: Gopc<tm1e.1(EUCOMM)Wtsi>/Gopc<+>
- Kctd5: Kctd5<em1(IMPC)J>/Kctd5<+>
- CA001: CA001/CA001<+> PMID:19505327
- Gna11: Gna11<em1Mman>/Gna11<em1Mman> PMID:28194446; Gna11<em1Mman>/Gna11<+> PMID:28194446
- AU021092: AU021092<tm1b(KOMP)Wtsi>/AU021092<+>
- Atp2b1: Atp2b1<tm1b(KOMP)Wtsi>/Atp2b1<+>
- Il6st (interleukin 6 signal transducer): Il6st<tm1Kish>/Il6st<tm1Kish> PMID:14617570
- Vdr (vitamin D (1,25-dihydroxyvitamin D3) receptor): Vdr<tm1Ska>/Vdr<tm1Ska> PMID:10746634; Vdr<tm1Mbd>/Vdr<tm1Mbd> PMID:12122115; Vdr<tm1.1Gcm>/Vdr<tm1.1Gcm> PMID:14584880; 6 more
- Celf4: Celf4<tm1a(EUCOMM)Wtsi>/Celf4<+>
- Rras: Rras<em1(IMPC)H>/Rras<em1(IMPC)H>
- Stim1: Stim1<tm3Ics>/Stim1<+> PMID:30576443

Phenotype: decreased circulating calcium level
subnormal concentrations of calcium ions in the circulating blood
Identifier: MP:0000195
Synonyms: decreased circulating calcium; hypocalcaemia; hypocalcemia; reduced circulating calcium level
Parent terms: is a abnormal circulating calcium level; is a decreased calcium level; is a decreased circulating mineral level
